GO term: NEDD8 ligase activity
Species: Rattus norvegicus
Database: Gene Ontology annotations
Description: Catalysis of the transfer of NEDD8 to a substrate protein via the reaction X-NEDD8 + S = X + S-NEDD8, where X is either an E2 or E3 enzyme, the X-NEDD8 linkage is a thioester bond, and the S-NEDD8 linkage is an isopeptide bond between the C-terminal amino acid of NEDD8 and the epsilon-amino group of lysine residues in the substrate.
Identifier: GO:0061663
Parent terms: is a NEDD8 transferase activity; is a ubiquitin-like protein ligase activity
Aspect: molecular function
Evidence codes: IEA electronic annotation; ISO sequence orthology

Genes annotated directly (3):
- Mdm2 (MDM2 proto-oncogene): enables, IEA; ISO
- Rbx1 (ring-box 1): enables, IEA; ISO
- Rnf7 (ring finger protein 7): enables, IEA; ISO
